Organism: Mus musculus
Source: UniBind robust binding sites (part 3 of 5)
Method: ChIP-seq peaks with a well-placed motif match, within 1000 bases of a transcription start site; from most of the collection's experiments

Genes with a site, most supported first, continued:
Gm37169, Gm43761, ENSMUSG00000082508, Arpc5l, Gpd2, ENSMUSG00000054181, Psmd14, ENSMUSG00000109667, Klhl41, Slc25a12, Map3k20, Dnajc10, Phf21a, Fbxo3, 4931422A03Rik, Aqr, Vps18, Ctdspl2, Mageb3, Duoxa1, Spata5l1, Shc4, Trpm7, Ap4e1, Anapc1,
ENSMUSG00000087151, Sirpa, Ptpra, Ddrgk1, Mcm8, Trmt6, ENSMUSG00000001768, Rbck1, 1700003F12Rik, Spag4, Cpne1, Rbm12, Gm28036, Rbm39, Snhg17, Tox2, Dnttip1, Wfdc3, Snx21, ENSMUSG00000085274, Arfgef2, Rtf2, LOC118568483, Ctsz, Prelid3b,
Cables2, Ogfr, Mir124a-3, Ythdf3, Gyg1, Jade1, Nhlrc3, Tsc22d2, Trim59, Gm24150, Glmp, Ubqln4, Lamtor2, Slc50a1, Pbxip1, Npr1, ENSMUSG00000104135, Aph1a, ENSMUSG00000095701, Fmo5, Nras, ENSMUSG00000084760, Dennd2d, Lamtor5, Cyb561d1,
Clcc1, Eeig2, Slc25a24, Gm19391, Extl2, Slc30a7, Cdc14a, Arln, 4933405D12Rik, Synpo2, Tifa, Ap1ar, Gm43653, Cenpe, Cisd2, Gbp5, Gm38006, Lmo4, Mcoln2, Spata1, Gng5, Prkacb, Fubp1, Gm11797, Tmem67,
Nbn, Map3k7, ENSMUSG00000087049, Aqp7, Il11ra1, Zbtb5, Smc2, Smc2os, Nipsnap3b, Abca1, ENSMUSG00000081504, Rad23b, Hdhd3, Tnfsf8, Rps6, Ifnb1, ENSMUSG00000054351, Tmem59, Tceanc2, Ndc1, Slc1a7, Mir761, Gm12862, Zc3h12a, 5730409E04Rik,
Smim12, Tssk3, Fam229a, Fabp3, ENSMUSG00000073752, Zcchc17, Snrnp40, Rcc1, Slc9a1, Mir5122, Sh3bgrl3, Stmn1, ENSMUSG00000092812, Paqr7, Rsrp1, Zbtb40, Usp48, Arhgef10l, Szrd1, Pdpn, Park7, Per3, Icmt, Ube2j2, ENSMUSG00000105864,
1700096K18Rik, Hadha, Hadhb, Emilin1, ENSMUSG00000107015, Mrpl33, Maea, Rgs12, Bloc1s4, Gm43701, Rfc1, Smim14, Gm43552, ENSMUSG00000107195, Gm26725, Gm43795, Gm40314, Yipf7, Nipal1, Gm43499, Fryl, Srd5a3, Ppat, Paics, Ythdc1,
Areg, ENSMUSG00000060183, Gm2673, Gm43147, Hnrnpd, Enoph1, Hsd17b11, Lrrc8c, Crlf2, 2900026A02Rik, Suds3, ENSMUSG00000086047, Rbm19, Trafd1, Gm42020, Acad12, ENSMUSG00000104872, Psmd9, Kctd7, Gtf2ird2, ENSMUSG00000106691, Gm43372, Rasa4, Ift22, Lamtor4,
Sun1, ENSMUSG00000087248, Tnrc18, Ptcd1, Cpsf4, Rpl21, ENSMUSG00000106899, Gm42791, 5930430L01Rik, Hmgb1, Fry, Slc25a13, C1galt1, Gcc1, Calu, Rncr4, Dennd11, Ssbp1, Tpk1, Zfp212, Snx10, ENSMUSG00000099068, Chn2, Ppm1k, Gm42889,
Fabp1, Rnf181, Stambp, ENSMUSG00000072950, Gm44418, Kbtbd12, Lmod3, Gm44045, Emc3, Fancd2, Gm15083, Gm44076, Or13a1, Rassf4, Zfp9, Apobec1, Gm5112, Necap1, C1s1, Mrpl51, Ncapd2, ENSMUSG00000030337, Foxm1, Gm17088, Mgst1,
Mir295, Mir294, Mir291b, Mir293, Gm45069, Trim28, Ptgir, Zfp235, ENSMUSG00000108360, Rps19, Rabac1, Atp1a3, Zfp574, Blvrb, Rps16, ENSMUSG00000077711, Mrps12, Sars2, Lgals7, Zfp27, Mir7668, Zfp382, Gm26810, Rbm42, Uri1,
Gm33989, Zfp141, Vrk3, Zfp473, Rps11, Dkkl1, Ftl1, ENSMUSG00000110350, Zdhhc13, Fan1, Chsy1, Btbd1, ENSMUSG00000109341, Gm44704, Clns1a, Rsf1os2, Uvrag, Gm45185, Gm18943, Pold3, ENSMUSG00000099137, Anapc15, Lamtor1, Tomt, Il18bp,
Xntrpc, Rnf121, Xndc1, Rrm1, Or52m1, Or52f1-ps1, Nrip3, Wee1, Tead1, ENSMUSG00000085945, Btbd10, ENSMUSG00000108979, Polr3e, Xpo6, Spns1, Mapk3, Cdipt, Cdiptos, Mylpf, Tbc1d10b, Prr14, Fbxl19, Itgam, ENSMUSG00000108596, Inpp5f,
Gm44672, Bnip3, Ctsd, ENSMUSG00000073778, Arhgef18, Xab2, Pet100, Ing1, ENSMUSG00000091443, Agpat5, ENSMUSG00000095766, Smim19, Slc20a2, Gm45412, Leprotl1, Gm16192, Gm45479, Sugp1, Mau2, Uba52, Ifi30, ENSMUSG00000110575, Pik3r2, Nr2f6, Abhd8,
Gtpbp3, Mvb12a, Dnajb1, Ddx39a, Gm26887, Junb, Chd9, ENSMUSG00000109669, Rrad, Gm33023, Tradd, Zdhhc1, Gm5914, Slc7a6, Cmtr2, Pdpr, Tmem170, Maf, Gm20694, Plcg2, Gm45747, Gm15684, Mir7687, Fsaf1, Gnpat,
Cwf19l2, Mmp10, Mtmr2, Cwc15, Kdm4d, Zfp317, Zfp266, Olfm2, Ccdc159, Tmem205, Swsap1, ENSMUSG00000111856, Septin7, Eepd1, Tirap, Ubash3b, Atp5mg, Rexo2, Dlat, Npat, Atm, Hmg20a, Ccpg1, Pierce2, Pigb,
Pigbos1, Gnb5, ENSMUSG00000111348, Fbxo9, Filip1, Tpbg, Gm47410, Rasa2, Faim, Iqcf1, Uba7, Gm37401, Usp19, Slc25a20, Trex1, Osbpl10, 5830454E08Rik, Gm34425, Gm26797, Sacm1l, Ccr3, Ppp2r3d, Med14, Gm14634, Kdm6a,
Gm14636, Timp1, Dock11, Eola1, Mamld1, Fam3a, Klhl15, Taf1, Gm14848, Cysltr1, Nox1, Tcea1, Rdh10, Cnnm4, Cnot11, ENSMUSG00000102676, Gls, Inpp1, Orc2, Gm15834, Fzd7, Idh1, ENSMUSG00000093956, Zfp142, Bcs1l,
Abcb6, Stk11ip, Cul3, Agfg1, ENSMUSG00000093782, Psmd1, Inpp5d, Gpr35, Pask, Ppp1r7, Relch, Pign, Serpinb2, Tmem177, Zranb3, R3hdm1, Dars1, Tmcc2, Gm38140, Cyb5r1, Gm37552, Gm28501, Uchl5, Ro60, Gm29170,
Pla2g4a, Rgl1, Gm15479, Gm37669, 4930452N14Rik, 4930532M18Rik, Acbd6, Gm36975, Mir199a-2, Dnm3os, Mpzl1, Gm18407, Nuf2, Gm7804, Ifi206, Ifi209, Or10aa1, Or10aa3, ENSMUSG00000103367, Zbtb18, Nvl, ENSMUSG00000054135, Bpnt1, Hsd11b1, Plekhg1,
Pcmt1, Gm48281, Plagl1, Rps2-ps3, Vnn3, Slc16a10, Wasf1, Cdc40, Sesn1, Afg1l, Bend3, Qrsl1, Rtn4ip1, Prdm1, Prep, Mcm9, Gja1, Septin10, Sowahc, Chst3, Psap, Sgpl1, Ddx21, Gm47257, ENSMUSG00000112267,
Nrbf2, Col18a1, ENSMUSG00000112433, Agpat3, Gm47992, Gm47015, Arid3a, Abhd17a, Gm29093, Mob3a, Izumo4, Gm47073, Washc4, Gas2l3, Hal, Gm34574, ENSMUSG00000111923, Thap2, Cct2, ENSMUSG00000112029, Tbc1d30, ENSMUSG00000112539, Mon2, Slc16a7, Stac3,
Stat6, ENSMUSG00000040195, ENSMUSG00000087163, Rab5b, Dbnl, Zpbp, Gm11998, Sec61g, Lgalsl, Gm12037, ENSMUSG00000092626, Lcp2, Mat2b, Gm12148, Clint1, Zfp354b, Skp1, Atox1, Cnot8, Rnf187, Mprip, 4930412M03Rik, Sack1g, Trpv2, Hs3st3a1,
Adprm, Sco1, Shbg, Tnfsf13, Zbtb4, Zfp3, C1qbp, Ube2g1, P2rx5, Mnt, Rilp, Crk, Gm22772, Fam222b, Tlcd1, Ksr1, ENSMUSG00000109297, Gm11429, Heatr6, Synrg, Ppm1d, Brip1os, Gm11478, Abcc3, Lrrc59,
Abi3, Gngt2, ENSMUSG00000085578, 4833417C18Rik, Gm11537, Tbkbp1, Mrpl45, Rpl19, Cdc6, Acly, Vps25, Rpl27, Ifi35, Etv4, Mpp3, Hrob, Grn, Mettl2, Limd2, ENSMUSG00000075480, Smarcd2, Arsg, Slc16a6, Fam20a, Map2k6,
Rpl38, Dnai2, Cd300lf, Mrpl38, Sphkos, Rhbdf2, Sec14l1, Aatk, Gm11774, Ogfod3, Hexd, Cybc1, Efr3b, Ttc32, Nol10, ENSMUSG00000114024, Dld, ENSMUSG00000112171, Gm18726, Gm24922, Arl4a, Scin, Fkbp3, Klhdc1, ENSMUSG00000114028,
2210039B01Rik, Plekhh1, Gm17194, Rdh11, ENSMUSG00000112545, Gm47748, Ylpm1, Dlst, Gm46369, Mlh3, Zc2hc1c, ENSMUSG00000113940, Flrt2, Psmc1, Ccdc88c, Lgmn, Ubr7, Gm20604, Gon7, Gm28051, Zfp839, Gm15995, Pld4, Ighv1-63, Zfp386,
Tasor2, Akr1c18, A530046M15Rik, Inhba, Mplkip, H2bc11, H2ac11, ENSMUSG00000105433, H2bc6, ENSMUSG00000080741, Gm47754, Txndc5, Eef1e1, Gm33195, Gm34084, Jarid2, Dtnbp1, Gm34466, Fam8a1, Gm48325, ENSMUSG00000089131, Susd3, Sema4d, Dok3, Cxcl14,
Ercc6l2, Gm47123, Gm49230, Slc71a2, Zfp759, Zfp729b, Slc12a7, Zfp72, ENSMUSG00000089940, Rps23, A830009L08Rik, Gcnt4, Gtf2h2, Ocln, ENSMUSG00000052293, Erbin, Depdc1b, ENSMUSG00000090358, ENSMUSG00000109853, Parp8, Psmd6, Ecd, Fam149b, Vcl, Nisch,
Dnah1, Gm49217, Capn7, Wapl, ENSMUSG00000115007, Tspan14, ENSMUSG00000089901, ENSMUSG00000082475, Gmfb, Ttc5, Rnase10, Dad1, Abhd4, Oxa1l, ENSMUSG00000115270, 1700123O20Rik, Ripk3, 2410022M11Rik, Ift88, Xpo4, Zdhhc20, Rcbtb1, Trim13, Pinx1, Extl3,
ENSMUSG00000098365, Gm49417, Gm16549, ENSMUSG00000089733, Kctd4, 4930431P22Rik, Rgcc, Pcdh17, Tdrd3, Bora, Mzt1, Ndfip2, Dnajc3, Gm49031, Lmbrd2, Skp2, ENSMUSG00000115151, Myo10, Marchf6, Rida, Pop1, Fbxo43, Atp6v1c1, Eif3h, Med30,
Zhx2, Sla, Ly6e, Tigd5, Kifc2, Zftraf1, Rac2, Eif3l, Tmem184b, Gm23220, 8430426J06Rik, Gm49463, Arfgap3, Tbc1d22a, Sco2, Chkb, ENSMUSG00000079242, Gm44502, Gm49449, ENSMUSG00000095635, Bcdin3d, Lima1, Larp4, ENSMUSG00000100084, Eif4b,
Rarg, Copz1, Tfap4, Anks3, Dnaaf8, Socs1, Snn, Snx29, ENSMUSG00000089207, Ppm1f, Snap29, Pi4ka, Abcf3, Gm15760, St6gal1, Mir28a, Pigz, Gm49731, Snx4, Golgb1, Gm49599, Fbxo40, Cd80, Gm15712, Dzip3,
Cd47, Gm26369, Nxpe3, Tbc1d23, Gm9584, Mir155hg, Gm10791, Ltn1, Bach1, Sod1, Gm7860, ENSMUSG00000085337, Smim11, Cbr3, Morc3, Chaf1b, Zdhhc14, Dynlt1a, 4930452A19Rik, Qki, ENSMUSG00000089525, Acat3, Wtap, Elob, Traf7,
Ciao3, Crebrf, Fkbp5, Cdkn1a, ENSMUSG00000117050, Hsd17b8, Agpat1, Tnxb, 1110038B12Rik, Gm25744, Gm22589, Ddr1, Trim39, Or14q1-ps1, Mrpl14, Tmem63b, Rsph9, Mrpl2, Klc4, Gm20517, Bysl, Med20, Tfeb, Tnfaip8l1, Pja2,
4930583I09Rik, Ppp4r1, Ralbp1, Ankrd12, Cdkl4, Zfp36l2, Pigf, Cript, Mcfd2, Cul2, Zeb1, ENSMUSG00000063087, ENSMUSG00000103138, Mib1, Npc1, Impact, ENSMUSG00000086287, Ino80c, ENSMUSG00000089529, Fam13b, Ctnna1, Hdac3, Rell2, Rbm27, Gm4013,
Dcp2, Gm50365, Rps14, Tcof1, Csf1r, Fbxo38, Spink10, ENSMUSG00000114210, Gm50368, ENSMUSG00000118101, Malt1, Mex3c, Cpt1a, Grk2, Actn3, Zdhhc24, Mrpl11, Brms1, ENSMUSG00000098974, ENSMUSG00000094281, Ppp1r14b, Gm24453, Gm24452, Gm22744, Gm25894,
Gm22680, Wdr74, Ms4a6c, ENSMUSG00000099757, Cep78, C130060C02Rik, Gm50277, Mamdc2, Dock8, Gm29946, Ifit3, Marchf5, Frat1, Avpi1, Cwf19l1, Gm50323, Gm50334, Scd4, Kazald1, Borcs7, As3mt, Gm19557, Eif3a, Zfp950, Gm37730,
8030442B05Rik, Dpp7, Qsox2, Med22, Rpl7a, Cacfd1, Slc2a6, Naif1, Rab14, Gm13474, Kynu, Rif1, Gm13551, Marchf7, Gm38236, ENSMUSG00000084794, Gm13686, Gm13684, Ube2l6, ENSMUSG00000080873, Kbtbd4, Ptpmt1, ENSMUSG00000091037, Cd82, Gm10800,
Iftap, Eif3m, Pax6, Cdan1, Trp53bp1, Mrps5, Zfp661, ENSMUSG00000093203, Ebf4, ENSMUSG00000081243, Rrbp1, Snx5, Mgme1, Cd93, Zfp1001, Tbc1d20, Trib3, E2f1, Pxmp4, Uqcc1, 5430405H02Rik, Top1, Stk4, Ctsa, Neurl2,
Mmp9, Gm11461, A530013C23Rik, Adnp, Pfdn4, Gm16796, Nelfcd, Ythdf1, ENSMUSG00000088229, C030034L19Rik, Gm38335, E2f5, Tnfsf10, Gpr160, Exosc9, ENSMUSG00000103843, 5031434O11Rik, Mgst2, Gm37526, ENSMUSG00000102510, Ccnl1, Gm37305, Lxn, Mfsd1, Schip1,
Mir15b, Mir16-2, Golim4, Gm37256, Iqgap3, Slc25a44, Scamp3, Zbtb7b, Gm24608, Mir7669, S100a2, Prune1, Ctsk, Golph3l, Gm42671, Tars2, Otud7b, H2bc21, H2ac20, Ankrd35, Chd1l, Gm43075, Gm5544, Gm42819, Gm42941,
Rhoc, Ovgp1, Gm12500, ENSMUSG00000105371, Vav3, Dnttip2, Mettl14, Ppa2, Gm43254, Adh5, Ssx2ip, Zranb2, ENSMUSG00000105834, Lyn, Rab2a, Tmem64, Atp6v0d2, Pnisr, Bach2os, Akirin2, Gm12366, Dnaja1, Mir207, Nfx1, Rpp25l,
Cd72, 1700055D18Rik, Tdrd7, ENSMUSG00000083979, Inip, Tnfsf15, Tlr4, Gm12609, Itgb3bp, Pgm1, Lrp8, Cc2d1b, Gm12743, Tal1, Mknk1, ENSMUSG00000028700, Gm26330, Snord55, Rps8, Mir6398, Mtf1, Clspn, Rps6ka1, Dhdds, Gm12982,
ENSMUSG00000085002, Srrm1, Pnrc2, Lypla2, ENSMUSG00000059291, Id3, C1qc, Fbxo42, Casp9, Gm16188, Dnajc11, Vwa1, Krit1, Ankib1, Wdr46-ps, A630072M18Rik, Fam185a, Ccdc146, Cdk5, ENSMUSG00000089475, Lmbr1, ENSMUSG00000097561, Gm43386, Slc35f6, Mir5625,
Cenpa, Mapre3, ENSMUSG00000106229, Slc5a6, Atraid, Slc4a1ap, Supt7l, Gm10463, Poln, Haus3, Tnip2, Gm42551, Gm43181, Gm7882, Pcdh7, 4932441J04Rik, Arap2, Tbc1d1, Klf3, ENSMUSG00000106205, Fam114a1, Mir574, Gm43790, ENSMUSG00000085363, Atp10d,
Slain2, ENSMUSG00000052154, Scfd2, Sowahb, Anxa3, Hpse, Mrps18c, Helq, Gm43511, Gm43302, Gbp6, Dipk1a, Pigg, Gm43081, Ep400, Gm15559, Tfip11, Grk3, Gm17122, Usp30, 2210016L21Rik, Pxn, Med13l, Erp29, Gm15846,
Gm15747, Gm42651, Denr, Ogfod2, ENSMUSG00000085433, Mphosph9, Mtrfr, Cdk2ap1, Rilpl2, Nipsnap2, Nupr2, Mettl27, Hip1, Tmem120a, Cux1, Fbxo24, Lrch4, Ap4m1, Mcm7, Adap1, Gpr146, Amz1, Daglb, ENSMUSG00000097287, Zkscan14,
Pan3, Ubl3, Rfc3, Pon3, Sdhaf3, Gm26774, Gm4876, ENSMUSG00000098525, Zfp800, Mir129-1, Atp6v1f, Akr1b1, Creb3l2, Gm23010, Casp2, ENSMUSG00000107574, ENSMUSG00000108060, Abcg2, Gm44172, Gm43890, Pcbp1, Zxdc, Gm44123, Gm44105, Uba3,
Frmd4b, Foxp1, Brpf1, Tatdn2, Gm44331, Vgll4, Raf1, ENSMUSG00000107994, ENSMUSG00000092625, Marchf8, Gm44957, Aicda, Clec4a1, Clec4a2, Lpar5, Chd4, Mir7045, Nop2, Gapdh, Parp11, ENSMUSG00000056771, Itfg2, Cdkn1b, Hebp1, Arhgdib,
Gm44013, Pyroxd1, Gm43909, Mrps35, ENSMUSG00000107985, Tsen34, Mboat7, Zfp865, Zfp787, Zfp28, Gm44697, Zfp128, Selenow, Dact3, 9330104G04Rik, Pnma8c, Ppp1r37, Relb, Zfp61, Irgc, Map3k10, Psmd8, Psenen, U2af1l4, Gm49396,
Cd22, Gm44662, Hpn, Gm10640, Gpi1, Shank1, Fuz, Bax, Tubgcp5, Gm26729, Mrps11, Mrpl46, Gm44974, Arpin, Gm15880, Wdr73, Gm45223, Ccdc89, Gm44633, Ndufc2, Dgat2, Rnf169, Plekhb1, Relt, Stard10,
Gm45319, Lrrc51, Numa1, Trim30d, Mrpl17, Eif3f, Zfp143, ENSMUSG00000073867, Pde3b, 4933406I18Rik, Calca, Arl6ip1, Knop1, Lcmt1, Il27, Gdpd3, Zfp747l1, Kat8, Rgs10, Bub3, Eef1akmt2, Utf1, Phrf1, Trappc5, Gm45231,
Gm44784, Thsd1, Golga7, ENSMUSG00000110127, Gm45413, Prag1, Frg1, Cdkn2aip, E030037K01Rik, Neil3, Sap30, Hmgb2, ENSMUSG00000110594, Lpar2, Slc25a42, Ell, Gm45546, Dda1, Large1, Gm45449, Pkn1, Adgre5, Misp3, Lyl1, Farsa,
Man2b1, Cks1brt, Cyld, Ccl22, Gm7418, Ciapin1, Coq9, Cfap20, Ciao2b, Matcap1, ENSMUSG00000110611, E2f4, Pard6a, Acd, Enkd1, 4933405L10Rik, Vps4a, Gm16208, St3gal2, ENSMUSG00000090217, 4732419C18Rik, Gm45866, Birc3, Ccdc82, ENSMUSG00000097439,
Qtrt1, Gm16853, Ldlr, ENSMUSG00000097155, Angptl8, Anln, 4930517E14Rik, St3gal4, ENSMUSG00000111167, ENSMUSG00000096114, Cbl, Rps25, Trappc4, ENSMUSG00000111082, Gm47198, Tex12, Layn, Gm47957, Idh3a, ENSMUSG00000097111, Peak1, Cimap1c, Csk, Pkm, Tle3,
Clpx, Aph1b, Tpm1, Bnip2, Rnf111, Cgnl1, C920006O11Rik, Mto1, Gm17324, Phip, Ctsh, Atr, 1700065D16Rik, ENSMUSG00000111258, Rab6b, Dnajc13, Rbm15b, Arih2, Prkar2a, Ccdc51, Tma7, Mlh1, Epm2aip1, Clasp2, Plcd1,
Gm49427, Exosc7, Zdhhc3, Fyco1, Ccr1, Ccdc22, Gm36995, Ftsj1, Mir5617, Stag2, Gpr119, ENSMUSG00000058932, Rpl10, Gk, Tasl, Zfx, Il2rg, ENSMUSG00000092463, Gprasp1, Rbm41, Prps1, Gm8534, Sat1, ENSMUSG00000077743, Cdkl5,
Snhg6, Arfgef1, Slco5a1, Ncoa2, Tram1, Gm38319, Stau2, Eloc, D030040B21Rik, Smap1, Zfp451, Fam168b, Tmem131, Bivm, Gm28151, Gm29453, Hibch, Maip1, Tyw5, ENSMUSG00000088973, Rpl18-ps1, Atic, Rpl37a, ENSMUSG00000093155, Gm38062,
Nucleolin, ENSMUSG00000073627, Erfe, Dusp28, Rnu4atac, ENSMUSG00000107722, Ralb, Ccdc93, Gm29427, Yod1, Eif2d, Mdm4, Atp2b4, Ppp1r12b, Gm26930, Nek7, ENSMUSG00000100954, Gm28512, Cep350, ENSMUSG00000102833, Axdnd1, Gm37052, Ccdc181, ENSMUSG00000104194, Pfdn2,
Nit1, Vsig8, Ifi205, Gm26801, Cdc42bpa, Ephx1, 1700047M11Rik, Tlr5, Gm37223, ENSMUSG00000088562, Nenf, Gm16897, Akap12, Ipcef1, Gm30906, Adgb, Utrn, Gm48854, Nhsl1, ENSMUSG00000110938, ENSMUSG00000111447, Mtfr2, ENSMUSG00000097352, Gm10825, ENSMUSG00000097012,
LOC139637970, Stx7, Med23, Gm47485, ENSMUSG00000046463, Marcks, ENSMUSG00000111108, Cep57l1, ENSMUSG00000085666, Gm35154, Gm48053, Hsf2, 4930467K11Rik, Gm36750, Ctnna3, Gm7594, ENSMUSG00000052426, Cisd1, Gstt1, Smarcb1, Trappc10, ENSMUSG00000104429, Pip5k1c, Gna15, BC025920,
Polr3b, ENSMUSG00000097309, Fbxo7, ENSMUSG00000097692, Washc3, Chpt1, Actr6, Nr2c1, Cradd, 2310039L15Rik, Tspan8, Frs2, Slc35e3, ENSMUSG00000111947, Timeless, Stat2, Smarcc2, Mir8105, Pym1, Drg1, Patz1, Gm11956, Lif, Gm22123, Fignl1,
Cnrip1, Wdpcp, Mdh1, Mir6372, Vrk2, ENSMUSG00000068314, Gm12092, Asb3, Ccng1, Slu7, Med7, Rufy1, ENSMUSG00000086039, Tnip1, Anxa6, Ccdc69, Gm12258, Tnfrsf13b, Grap, Tmem107, Vamp2, Senp3, Tnfsf13os, 2810408A11Rik, Neurl4,
Aipl1, 1700016P03Rik, Rpa1, Smyd4, Pitpna, Nek8, Rab11fip4os2, Ggnbp2, Znhit3, Ints2, Acsf2, Cdk5rap3, D030028A08Rik, Gm11592, Socs7, Arhgap23, Pcgf2, Smarce1, Hap1, Stat5b, Coasy, Arhgap27, ENSMUSG00000082706, Tex2, Pitpnc1,
Abca8a, Abca5, Sstr2, Slc38a12, ENSMUSG00000088119, ENSMUSG00000085636, Slc38a10, Alyref, Anapc11, Myadml2, Myadml2os, Gm26520, Cenpo, Ptrhd1, Ubxn2a, Rhob, Laptm4a, Iah1, Id2, Cbll1, Gm47954, Dock4, Zfp277, G2e3, Ppp2r3c,
Nfkbia, Trappc6b, Lrr1, Vcpkmt, Timm9, 2700049A03Rik, Dhrs7, Sipa1l1, Gm48242, Gm3791, Ift43, Gpatch2l, Adck1, Gm5655, Dio2, Gm26512, Ddx24, Dync1h1, Gm35558, Gm48632, ENSMUSG00000094787, ENSMUSG00000094075, Macc1, H2ac14-ps, H2bc14,
H3c11, Pom121l2, Prss16, Gm11290, Btn1a1, H4c4, Gm22013, ENSMUSG00000113216, Irf4, Fam50b, Eci2, Rpp40, Gm48746, Rreb1, ENSMUSG00000114662, Tmem14c, Tmem170b, Ranbp9, ENSMUSG00000113553, Mylip, Tpmt, Kdm1b, Dek, ENSMUSG00000114681, Gm48623,
Unc5a, Gm47417, Zfp712, ENSMUSG00000114516, Zfp456, Gm28041, Zfp429, Ice1, Edil3, Vcan, Msh3, Dhfr, Arsb, Gm47210, Ap3b1, Gm9776, Poc5, Gm48575, Ankra2, Utp15, Rad17, ENSMUSG00000078941, Srek1, Nln, Slc38a9,
Pelo, Gm10734, Hmgcs1, Slc4a7, Gng2, Usp54, Il17rb, Chdh, ENSMUSG00000115523, Ptger2, Gm15765, Tmem260, Trav14-3, Haus4, Slc7a8, Homez, Cmtm5, Phf11a, Phf11d, Egr3, Slc39a14, Lgi3, Cysltr2, Rb1, Itm2b,
Rubcnl, Ccdc122, Lacc1, ENSMUSG00000088971, Ednrb, 4930432J09Rik, Clybl, Gm49093, ENSMUSG00000115116, Nadk2, Zfr, Dcstamp, Lrp12, Eif3e, Emc2, Gm10373, ENSMUSG00000115200, 9130401M01Rik, Sqle, Lratd2, ENSMUSG00000097493, Myc, Ndrg1, ENSMUSG00000091412, Eef1d,
ENSMUSG00000115854, Pdgfb, Rbx1, Ttll1, Sult4a1, ENSMUSG00000116072, Gtse1, Gramd4, Brd1, Ppp6r2, Scaf11, Racgap1, Adcy9, Zc3h7a, Ntan1, ENSMUSG00000099314, Prkdc, Mcm4, Gm18334, Pkp2, Slc25a1, Cyp2ab1, Camk2n2, Igf2bp2, 9230117E06Rik,
Atp6v1a, Sidt1, Gm20942, Gm49555, App, Gm32865, Mis18a, Ets2, Snx9, ENSMUSG00000116644, Fam120b, Gm50433, Gm7072, 6330415G19Rik, 9530082P21Rik, Hagh, Fahd1, Nme3, Ift140, Cramp1, Mettl26, ENSMUSG00000117007, Rps18, Vps52, H2-DMb2,
ENSMUSG00000092415, Stk19-ps1, Hspa1b, Aif1, H2-Q7, ENSMUSG00000086867, H2-T13, ENSMUSG00000092265, ENSMUSG00000092556, Slc29a1, F630040K05Rik, Mrps10, Trem3, Treml6, Gm9191, Plin5, Dpp9, Gm49871, Gm49938, ENSMUSG00000097154, Spast, Foxn2, Ppp1r21, Epc1, Mir1893,
Gm28529, Ccny, Gm29199, Sap130, Lrrtm2, Spata24, Gm50318, Ankhd1, Gm38182, Ndfip1, Trim36, ENSMUSG00000103616, ENSMUSG00000118153, Prrc1, Iigp1, Camk2a, Grpel2, 1500015A07Rik, Napg, Spire1, Elac1, Cfap53, Ctif, Zfp236, 2010003K11Rik,
Ovol1, ENSMUSG00000117861, Frmd8, Gm50198, Fkbp2, Otub1, Naa40, Plaat5, Scgb1a1, Sdhaf2, Cpsf7, Vps37c, Ms4a4c, Gm47242, Tjp2, Cstf2t, ENSMUSG00000080678, Zfp518a, Mir8092, Pyroxd2, Sec31b, Lbx1, Slc68a1, Pdcd11, Atp5mk,
Cfap43, Gpam, ENSMUSG00000118099, Adrb1, Pdzd8, Prdx3, Spag6, Etl4, Pdss1, ENSMUSG00000069136, Il36g, Arrdc1, Fut7, Abca2, C8g, Fbxw5, ENSMUSG00000083043, Ubac1, Nacc2, Agpat2, Ntng2, 6530402F18Rik, Nup188, Dolk, ENSMUSG00000075416,
Fnbp1, Eng, Niban2, Gm13523, Garnl3, ENSMUSG00000085463, Mapkap1, Gapvd1, Rabepk, Cntrl, Lhx6, ENSMUSG00000087187, ENSMUSG00000085201, Kif5c, Cers6, Erich2, Erich2os, Tlk1, Dync1i2, Gm22606, Cerkl, Itgav, ENSMUSG00000077382, Timm10, Ndufs3,
Nr1h3, ENSMUSG00000087018, Gm13780, ENSMUSG00000085261, Ext2, Gm10801, Gm13905, Gm13872, A930018P22Rik, Prrg4, Coxfa4l3, Usp8, Astl, Gm14010, Polr1b, Mavs, Pank2, Mkks, Slx4ip, Gm56450, Jag1, ENSMUSG00000092758, 3300002I08Rik, Cst7, Defb26,
H13, Id1, Plagl2, Snta1, Chmp4b, 2310005A03Rik, Samhd1, Ctnnbl1, Fitm2, Gm14267, Spata2, Gm11475, Ppp1r3d, Fam217b, Rtel1, Pex2, Pag1, ENSMUSG00000048106, Tbl1xr1, Mir466q, Bltp1, Pgrmc2, Elf2, Gm38200, Gm10293,
P2ry1, ENSMUSG00000102564, Gmps, B3galnt1, Gm16000, Mrpl24, Snapin, S100a4, Lysmd1, Scnm1, Tnfaip8l2, Anp32e, Mtmr11, Fcgr1, Nudt17, Sec22b, Gm15999, Gm18982, Slc16a1, Gstm2, Sypl2, ENSMUSG00000105961, Sort1, Gm12523, Tmem167b,
S1pr1, Gm9889, Vcam1, A530020G20Rik, Gar1, Casp6, Tet2, Gm42567, Gm4861, Stpg2, ENSMUSG00000106515, Acadm, Depdc1a, Chd7, Ccl27a, Tpm2, Dcaf10, Anp32b, Erp44, Invs, Lexis1, ENSMUSG00000086267, Gm12507, Susd1, Gm12529,
Bspry, Pole3, 4933430I17Rik, Atp6v1g1, Trim32, ENSMUSG00000085710, E130102H24Rik, Mier1, Oma1, Gpbp1l1, Urod, Hectd3, ENSMUSG00000096280, St3gal3, Ppcs, Zmynd12, Mfsd2a, ENSMUSG00000089588, Cdca8, Airim, Snip1, Lsm10, Zfp362, Rbbp4, Zbtb8os,
Pum1, Cd52, E2f2, C1qa, Iffo2, Prdm2, Dhrs3, Agtrap, Ube4b, Pik3cd, Atad3a, Atad3aos, Acap3, Pusl1, ENSMUSG00000105800, Dbf4, Slc25a40, Gsap, Gm43215, Chpf2, Gm43808, Preb, Nsd2, Fbxl5, Gm43182,
Gm43183, Gm42983, Pi4k2b, Gm43837, ENSMUSG00000097640, ENSMUSG00000118495, Gm43772, Gm43794, Atp8a1, Gm5108, Tec, ENSMUSG00000106282, Pf4, Cxcl1, Gm42602, Gm42601, Mir5619, Zfp326, Evi5, A430073D23Rik, Fbrsl1, Gm42596, Tchp, Mlec, ENSMUSG00000096243,
Taok3, Gm43785, Oas1b, Ppp1cc, Rnf34, Gm42907, Tmed2, Atp6v0a2, Crcp, Bcl7b, Pom121, Trip6, Ppp1r35, Pilrb1, ENSMUSG00000106478, Cnpy4, Taf6, Mad1l1, Ap5z1, Kdelr2, Gm20635, Usp42, Lmtk2, Mir7039, Kpna7,
N4bp2l1, Gm43597, Vps50, Coxfa4, Smim30, 1110019D14Rik, Capza2, Tmem209, Ssmem1, Gm13852, Slc35b4, Klrg2, Kdm7a, Gm49041, Trbv12-1, Znrf2, Nod1, Tigd2, Mad2l1, Gng12, ENSMUSG00000053442, 0610030E20Rik, Pcgf1, Rtkn, Exoc6b,
C87436, Aak1, 2610306M01Rik, Gm44417, Gm44187, Ruvbl1, Chchd6, Gm44065, Gm44439, Srgap3, Gm44081, Mtmr14, Gm43935, ENSMUSG00000093105, Rasgef1a, Erc1, Wnk1, Slc6a12, Cdca3, Usp5, 4930417O13Rik, Bcl2l14, ENSMUSG00000072677, Sox5os3, ENSMUSG00000087852,
Ergic2, 4732416N19Rik, Pirb, Lilra6, Rdh13, Gm15873, Zfp110, ENSMUSG00000087915, Kptn, ENSMUSG00000108807, Qpctl, Snrpd2, Ppp1r13l, Klc3, Nkpd1, Clptm1, Smg9, 4732471J01Rik, Rab4b, Itpkc, Coq8b, Gm44641, Hipk4, Ccer2, Gm44702,
Tyrobp, Dmkn, Gm45096, Etfb, Etfbl, Zfp819, Siglece, Gm44646, Irf3, Nosip, Prrg2, Gys1, Ruvbl2, Bcat2, Kdelr1, Gm45674, Saa3, Selenos, Gm45081, Gm44752, Lrrc28, Gm7580, Efl1, Saxo2, Tmem135,
Tmem126a, Pcf11, Alg8, Snord15b, Neu3, Folr2, Trim6, ENSMUSG00000086414, ENSMUSG00000049740, Ipo7, Iqck, Tnrc6a, Sh2b1, Gm25579, Gm44729, Itgal, Zfp629, Pycard, Gm45205, Nsmce4a, Hmx3, Chst15, Gm35147, Dock1, Glrx3,
Gm16201, Spef1l, Rassf7, Irf7, Tollip, Mob2, 4931415C17Rik, Cul4a, Pcid2, Rasa3, Xkr5, Ank1, Lsm1, Bag4, Kcnu1, Nrg1, Dctn6, Asah1, Gm24580, Zfp866, Gm20422, Klhl26, Rab3a, Rpl18a, Ap1m1,
Mcm5, Noazfp, Gipc1, Il27ra, ENSMUSG00000003812, Tnpo2, Nlrc5, Polr2c, Slc38a7, Phaf1, Hp, Adat1, Cdyl2, Usp10, ENSMUSG00000092329, A330074K22Rik, Piezo1, Acsf3, Gm39271, 4930567H12Rik, Gm10722, Gm11168, Gm10720, Gm10719, Gm10717,
Gm10715, Mir101c, Gm47741, Mmp1b, Mmp1a, Maml2, Phxr4, Gm47154, Fbxl12os, Gm48069, Shfl, Icam1, Tyk2, Yipf2, Timm29, Acp5, Zfp810, Bbs9, Gm16164, Gm25861, Zbtb44, Gm27201, Gm38346, Stt3a, Gm26787,
Gm48129, Gm16096, Tbcel, Oaf, D630033O11Rik, H2ax, ENSMUSG00000105072, Cenatac, Jaml, Gm47596, Zpr1, Zbtb16, Zw10, ENSMUSG00000105991, Sik2, Scaper, Gm7435, Fam219b, ENSMUSG00000097445, Gm5122, ENSMUSG00000111180, Ints14, ENSMUSG00000111092, Spg21, Gm15563,
Gm37663, Tmod3, Cd109, Sh3bgrl2, Trpc1, Zbtb38, Gm7364, Uba5, Acad11, Twf2, Hemk1, Nprl2, Cyb561d2, Rbm5, Dag1, Elp6, Gm43814, Gm39460, Zfp445, Tmem42, Gm9856, Gm49323, Suv39h1, Mid1ip1, Lonrf3,
Steep1, Zdhhc9, Ints6l, Arhgap4, Flna, Gm8522, ENSMUSG00000109459, Zmym3, Nap1l2, Atrx, Cenpi, Timm8a1, Armcx6, Armcx5, Morf4l2, Psmd10, Tsr2, Ap1s2, Bmx, Ofd1, Trappc2, Rab9, Gm15261, Lypla1, Gm37988,
ENSMUSG00000097797, ENSMUSG00000079671, Gm29520, Sgk3, Hs6st1, Arid5a, Kansl3, Mgat4a, Il1rl2, Poglut2, Gm37863, Mir7681, Plcl1, Gm20257, Casp8, Gm11576, Raph1, Snora41, Gm26457, ENSMUSG00000098850, ENSMUSG00000105060, Slc11a1, Dnpep, Mff, ENSMUSG00000097564,
Trip12, Fbxo36, Sp110, Gm16094, Gm37914, Ugt1a6b, Ugt1a6a, Ube2f, Ing5, 1810006J02Rik, Gm28404, Il10, Slc41a1, Rab29, Gm29105, Nuak2, Dstyk, Gm29257, Gm8596, Ipo9, ENSMUSG00000104509, ENSMUSG00000102822, Nmnat2, Cop1, Vamp4,
Sele, Adcy10, Rcsd1, ENSMUSG00000103242, Uck2, ENSMUSG00000102909, Pbx1, Ufc1, ENSMUSG00000059058, Slamf6, Dcaf8, Fh1, Gm36961, Srp9, 1700112H15Rik, Mtarc2, Smyd2, Gm37095, Batf3, Utp25, Gm38036, ENSMUSG00000099208, Ulbp1, Lats1, Tab2,
Gm26674, Gm15568, Map7, Gm26577, ENSMUSG00000097739, Taar4, Rnf217, Fyn, Gtf3c6, ENSMUSG00000065870, Snord3a, Cd24a, Cep85l, Asf1a, Fam184a, Lims1, Anapc16, Ascc1, Vsir, Ppa1, Rufy2, Mypn, Reep3, Gm32255, ENSMUSG00000112842,
2610008E11Rik, Kiss1r, R3hdm4, ENSMUSG00000095615, Adamtsl5, Tcf3, ENSMUSG00000083808, Gng7, Nmrk2, Tjp3, Hmg20b, Celf5, Tle5, Ankrd24, Nfyb, Hsp90b1, Ttc41, ENSMUSG00000092686, Lta4h, Usp44, Metap2, Socs2, Gm47667, Eea1, Ccdc59,
Mettl25, Csrp2, Tmem19, Rab3ip, ENSMUSG00000112627, Mir6412, Gm30539, B4galnt1, Mbd6, ENSMUSG00000092593, Naca, Gls2, Mtmr3, Ascc2, Mrps24, Nudcd3, A730071L15Rik, Tmed4, Tns3, Ppp3r1, Gm22807, ENSMUSG00000082157, Tmem17, Ccdc88a, Erlec1,
Chac2, Hbq1a, Adra1b, Gm5431, Tbc1d9b, Sqstm1, Gm26542, Maml1, Canx, Pdlim4, Csf2, Cdc42se2, Gemin5, Gm12250, Zfp39, ENSMUSG00000086063, Snap47, Jmjd4, ENSMUSG00000085532, Hs3st3b1, Chrnb1, Gm21988, Rnasek, Alox12, Rpl23a-ps2,
Derl2, Pimreg, Ncbp3, Serpinf1, Gm12336, ENSMUSG00000109715, Dbil5, Gemin4, Gosr1, Gm10392, Pipox, Aldoc, ENSMUSG00000085941, Suz12, Gm17268, Slfn8, Slfn1, Heatr9, Ccl6, Med13, Mks1, Mmd, B230206L02Rik, Eme1, Dlx4,
Snx11, ENSMUSG00000087117, Pnpo, ENSMUSG00000085586, ENSMUSG00000093004, B230217C12Rik, Fbxo47, Gm11630, Gm11631, Fbxl20, Stard3, 1700003D09Rik, Gm22059, Msl1, Jup, Ghdc, Stat5a, Ezh1, Coa3, Rundc1, Gm27029, Ptges3l, Arl4d, 4930417O22Rik, Tmem101,
Ubtf, Hexim2, Tlk2, Gm11706, Gm11696, Prkar1a, Kcnj2, Btf3-ps13, Cd300e, Fads6, Acox1, Ten1, Jmjd6, Mettl23, Syngr2, Gm20708, Cep295nl, Lgals3bp, Actg1, ENSMUSG00000093264, Mir6935, 0610009L18Rik, Aspscr1, ENSMUSG00000077830, Itsn2,
Gm3625, Rdh14, ENSMUSG00000113093, Gm48100, Ccdc71l, ENSMUSG00000064663, Gm10465, Gm40884, Gemin2, Gm24233, Mis18bp1, 9330151L19Rik, Gm49383, Pole2, Gm47545, Nin, Mthfd1, Gm47525, ENSMUSG00000097729, Actn1, S2bpcox16, Synj2bp, Gm17191, ENSMUSG00000091947, Pcnx1,
ENSMUSG00000064714, Riox1, Gm26571, Aldh6a1, Lin52, Cipc, Tshr, 1700064M15Rik, Calm1, Gm40557, Gm48771, Atxn3, ENSMUSG00000091573, Serpina3f, Bdkrb2, Traf3, Tnfaip2, ENSMUSG00000093765, ENSMUSG00000021908, Larp4b, Mtr, Lyst, Arid4b, B230303A05Rik, Gm18131

Transcription factor: Atf3 (activating transcription factor 3)
